acetyl-CoA carboxylase activity
Homo sapiens, Gene Ontology annotations

Catalysis of the reaction: ATP + acetyl-CoA + HCO3- = ADP + phosphate + malonyl-CoA.

Identifier: GO:0003989
Parent terms: is a CoA carboxylase activity
Aspect: molecular function
Evidence codes: EXP inferred from experiment; IBA biological aspect of ancestor; IDA direct assay; IEA electronic annotation; ISS sequence or structural similarity; TAS traceable author statement

Genes annotated directly (2):
- ACACA (acetyl-CoA carboxylase alpha): enables, IDA PMID:20457939; IDA PMID:26976583; IDA PMID:29899443; TAS PMID:7905825; 4 more
- ACACB (acetyl-CoA carboxylase beta): enables, EXP PMID:16854592; IDA PMID:19236960; EXP PMID:19900410; IDA PMID:20457939; 5 more
